# U2 snRNA 3'-end processing

Organism: Dictyostelium discoideum
Source: Gene Ontology annotations
Aspect: biological process
Evidence codes: IEA electronic annotation

Any process involved in forming the mature 3' end of a U2 snRNA molecule.

Genes annotated directly (1):
- ints1 (integrator complex subunit 1): involved in, IEA

Identifier: GO:0034474
Synonyms: U2 snRNA 3' end processing
Parent terms: is a snRNA 3'-end processing
